Relations of Homo sapiens IL16 in MSigDB transcription factor motif sets, through Pathway Commons

IL16 has its expression controlled by AR; FOXA1; FOXF2; GFI1; HMGA1; JUN; MAZ; MEIS1; NF1; RUNX2.